Transcription factor: Camta1 (calmodulin binding transcription activator 1)
Species: Rattus norvegicus
Database: TransmiR v3, literature

Activated microRNAs (2):
- rno-mir-212: PMID 27402838
- rno-mir-132: PMID 27402838
